GO term: deoxynucleoside phosphate kinase activity, ATP as phosphate donor
Species: Saccharomyces cerevisiae S288C
Database: Gene Ontology annotations
Description: Catalysis of the reaction: a 2'-deoxyribonucleoside 5'-phosphate + ATP = a 2'-deoxyribonucleoside 5'-diphosphate + ADP.
Identifier: GO:0047507
Parent terms: is a phosphotransferase activity, phosphate group as acceptor; is a nucleobase-containing compound kinase activity
Child terms with annotated genes: dTMP kinase activity (1); dUMP kinase activity (1)
Aspect: molecular function
Evidence codes: RCA reviewed computational analysis

Genes annotated directly (1):
- CDC8 (bifunctional thymidylate/uridylate kinase): enables, RCA (part of 'de novo' pyrimidine nucleobase biosynthetic process; occurs in cytosol; has input dUMP(2-); has input ATP(4-); has output ADP(3-))
